microRNA set: DDO
Species: Homo sapiens
Database: miEAA, miRTarBase mature

microRNAs (5):
- hsa-miR-1250-3p
- hsa-miR-153-5p
- hsa-miR-4764-3p
- hsa-miR-5701
- hsa-miR-6750-3p
